spinal muscular atrophy with lower extremity predominant 1
Saccharomyces cerevisiae S288C, Alliance of Genome Resources disease annotations

A spinal muscular atrophy with lower extremity predominance that has material basis in heterozygous mutation in the DYNC1H1 gene on chromosome 14q32.

Identifier: DOID:0070351
Synonyms: Kugelberg-Welander syndrome, autosomal dominant; lower extremity-predominant spinal muscular atrophy 1, autosomal dominant; proximal juvenile spinal muscular atrophy, autosomal dominant; SMA-LED; SMALED1; Spinal Muscular Atrophy, Childhood, Proximal, Autosomal Dominant
Parent terms: is a spinal muscular atrophy with lower extremity predominant
Evidence codes: IEA electronic annotation; IMP mutant phenotype; ISS sequence or structural similarity

Associated genes (1):
- DYN1 (dynein heavy chain): implicated via orthology, IEA based on DYNC1H1 (Hsa) | implicated, IMP PMID:31364990; ISS based on DYNC1H1 (Hsa) PMID:31364990
